# RIOK3

Organism: Homo sapiens
Source: miEAA, NPInter precursor

microRNAs (5):
hsa-mir-181c hsa-mir-181d hsa-mir-196a-2 hsa-mir-320a hsa-mir-98
